metallodipeptidase activity
Escherichia coli K-12, Gene Ontology annotations

Catalysis of the hydrolysis of a dipeptide by a mechanism in which water acts as a nucleophile, one or two metal ions hold the water molecule in place, and charged amino acid side chains are ligands for the metal ions.

Identifier: GO:0070573
Synonyms: metallo-exo-dipeptidase activity; metalloexodipeptidase activity
Parent terms: is a metalloexopeptidase activity; is a dipeptidase activity
Aspect: molecular function
Evidence codes: IBA biological aspect of ancestor; IDA direct assay

Genes annotated directly (2):
- pepQ (Xaa-Pro dipeptidase): enables, IDA PMID:25354344
- pepD (peptidase D): enables, IDA PMID:7988883; IBA
